Organism: Mus musculus
Source: Mouse Genome Informatics, Mammalian Phenotype annotations of single-gene genotypes

Genes whose perturbation gives this phenotype (57):
- Atm (ataxia telangiectasia mutated): Atm<tm1Bal>/Atm<tm1Bal> PMID:8843193; Atm<tm1Pmc>/Atm<tm1Pmc> PMID:12192050; Atm<tm1Awb>/Atm<tm1Awb> PMID:16357220; 1 more
- Bub1 (BUB1, mitotic checkpoint serine/threonine kinase): Bub1<tm1.1Jvd>/Bub1<+> PMID:17938250; Bub1<tm2Jvd>/Bub1<+> PMID:17938250; Bub1<tm1.1Jvd>/Bub1<tm2Jvd> PMID:17938250; 3 more
- Bub1b (BUB1B, mitotic checkpoint serine/threonine kinase): Bub1b<tm1Jvd>/Bub1b<tm1Jvd> PMID:16476774; Bub1b<tm1Jvd>/Bub1b<+> PMID:16476774; Bub1b<tm1.1Jvd>/Bub1b<+> PMID:16476774
- Bub3 (BUB3 mitotic checkpoint protein): Bub3<tm1Jvd>/Bub3<+> PMID:12551952
- Cacybp (calcyclin binding protein): Cacybp<GT(OST39970)Lex>/Cacybp<GT(OST39970)Lex> PMID:16413921
- Cdc25a (cell division cycle 25A): Cdc25a<m1Rfp>/Cdc25a<m1Rfp> PMID:12411323
- Cdkn1a (cyclin dependent kinase inhibitor 1A): Cdkn1a<tm1Led>/Cdkn1a<tm1Led> PMID:10508513
- Cdx2 (caudal type homeobox 2): Cdx2<tm1Mmt>/Cdx2<+> PMID:14625550
- Chek1 (checkpoint kinase 1): Chek1<tm1Mkt>/Chek1<tm1Mkt> PMID:10859163; Chek1<tm1Sje>/Chek1<tm1Sje> PMID:10859164
- Chek2 (checkpoint kinase 2): Chek2<tm1Mak>/Chek2<tm1Mak> PMID:12192050
- Chmp2b (charged multivesicular body protein 2B): Chmp2b<tm1.1Hiok>/Chmp2b<+> PMID:34130995
- Col1a1 (collagen, type I, alpha 1): Col1a1<tm11(tetO-Nup88)Jvd>/Col1a1<+> PMID:26731471; Col1a1<tm13(tetO-Nup88)Jvd>/Col1a1<+> PMID:26731471
- Cul4a (cullin 4A): Cul4a<tm1.2Pz>/Cul4a<tm1.2Pz> PMID:19481525
- Ercc6l (excision repair cross-complementing rodent repair deficiency complementation group 6 like): Ercc6l<tm1.2Ajlc>/Y PMID:30232008
- Fancc (Fanconi anemia, complementation group C): Fancc<tm1Mgo>/Fancc<tm1Mgo> PMID:8704201
- Gcn1 (GCN1 activator of EIF2AK4): Gcn1<em2Itohk>/Gcn1<em2Itohk> PMID:32324833
- Grn (granulin): Grn<tm1.1Hiok>/Grn<+> PMID:34130995
- Hmgn1 (high mobility group nucleosomal binding domain 1): Hmgn1<tm1Mbus>/Hmgn1<tm1Mbus> PMID:16061652
- Hus1 (HUS1 checkpoint clamp component): Hus1<tm1Led>/Hus1<tm2Rsw> PMID:17220276
- Ift122 (intraflagellar transport 122): Mbd4/Ift122<tm1Abc>/Mbd4/Ift122<tm1Abc> PMID:14614141
- Kif18a (kinesin family member 18A): Kif18a<gcd2>/Kif18a<gcd2> PMID:25824710
- Mafb (MAF bZIP transcription factor B): Mafb<kr>/Mafb<kr> PMID:4758758
- Mbd4 (methyl-CpG binding domain protein 4): Mbd4/Ift122<tm1Abc>/Mbd4/Ift122<tm1Abc> PMID:14614141; Mbd4<tm2Abc>/Mbd4<tm2Abc> PMID:14614141
- Mdm2 (MDM2 proto-oncogene): Mdm2<tm1Bay>/Mdm2<tm1Mep> PMID:12509446
- Mre11a (MRE11A homolog A, double strand break repair nuclease): Mre11a<tm1Jpt>/Mre11a<tm1Jpt> PMID:14690604; Mre11a<tm1.1Rchd>/Mre11a<tm1.1Rchd> PMID:21826105
- Mrpl22 (mitochondrial ribosomal protein L22): Mrpl22<tm1b(KOMP)Mbp>/Mrpl22<tm1b(KOMP)Mbp> PMID:32376682
- Mrpl3 (mitochondrial ribosomal protein L3): Mrpl3<em1(IMPC)J>/Mrpl3<em1(IMPC)J> PMID:32376682
- Mrpl44 (mitochondrial ribosomal protein L44): Mrpl44<em1(IMPC)J>/Mrpl44<em1(IMPC)J> PMID:32376682
- Mrps18c (mitochondrial ribosomal protein S18C): Mrps18c<tm1.1(KOMP)Vlcg>/Mrps18c<tm1.1(KOMP)Vlcg> PMID:32376682
- Mrps22 (mitochondrial ribosomal protein S22): Mrps22<tm1.1(KOMP)Vlcg>/Mrps22<tm1.1(KOMP)Vlcg> PMID:32376682
- Nbn (nibrin): Nbn<tm1Jpt>/Nbn<tm1Jpt> PMID:11967151
- Parp1 (poly (ADP-ribose) polymerase family, member 1): Parp1<tm1Jmdm>/Parp1<tm1Jmdm> PMID:9207086
- Parp2 (poly (ADP-ribose) polymerase family, member 2): Parp2<tm1Jmdm>/Parp2<tm1Jmdm> PMID:12727891
- Plk3 (polo like kinase 3): Plk3<tm1Pjs>/Plk3<tm1Pjs> PMID:21376736
- Ppp5c (protein phosphatase 5, catalytic subunit): Ppp5c<Gt(XG029)Byg>/Ppp5c<Gt(XG029)Byg> PMID:17376776
- Psme3 (proteaseome (prosome, macropain) activator subunit 3 (PA28 gamma, Ki)): Psme3<tm1Jjm>/Psme3<tm1Jjm> PMID:15004203
- Ptpn6 (protein tyrosine phosphatase, non-receptor type 6): Ptpn6<me>/Ptpn6<me> PMID:11145649
- Pttg1 (pituitary tumor-transforming gene 1): Pttg1<tm1Pzg>/Pttg1<tm1Pzg> PMID:11516952
- Rae1 (ribonucleic acid export 1): Rae1<tm1Jvd>/Rae1<+> PMID:12551952
- Rasa3 (RAS p21 protein activator 3): Rasa3<scat>/Rasa3<scat> PMID:29922180
- Rb1 (RB transcriptional corepressor 1): Rb1<tm1Tyj>/Rb1<tm1Tyj> PMID:16449662; Rb1<tm1Dwg>/Rb1<tm1Dwg> PMID:16449662
- Rnf168 (ring finger protein 168): Rnf168<Gt(156B6)Cmhd>/Rnf168<Gt(156B6)Cmhd> PMID:21552324; Rnf168<Gt(405F11)Cmhd>/Rnf168<Gt(405F11)Cmhd> PMID:21552324
- Setd7 (SET domain containing (lysine methyltransferase) 7): Setd7<tm1Frga>/Setd7<tm1Frga> PMID:18280244; Setd7<tm1Frga>/Setd7<+> PMID:18280244
- Sin3b (transcriptional regulator, SIN3B (yeast)): Sin3b<tm1.2Rdp>/Sin3b<tm1.2Rdp> PMID:18332431
- Sirt1 (sirtuin 1): Sirt1<tm1.1Cxd>/Sirt1<tm1.1Cxd> PMID:18835033
- Smc1a (structural maintenance of chromosomes 1A): Smc1a<tm1Mbk>/Y PMID:15175241
- Syf2 (SYF2 homolog, RNA splicing factor (S. cerevisiae)): Syf2<Gt(PST25562)Mfgc>/Syf2<Gt(PST25562)Mfgc> PMID:22448250
- Tardbp (TAR DNA binding protein): Tardbp<tm1.1Hiok>/Tardbp<+> PMID:34130995
- Trem2 (triggering receptor expressed on myeloid cells 2): Trem2<tm1(KOMP)Vlcg>/Trem2<tm1(KOMP)Vlcg> PMID:28077724
- Trp53 (transformation related protein 53): Trp53<tm1Brd>/Trp53<tm1Brd> PMID:12097646; Trp53<tm1Brd>/Trp53<tm1Brd> PMID:17417627; Trp53<tm1Tyj>/Trp53<tm1Tyj> PMID:10677503; 3 more
- Trp53bp1 (transformation related protein 53 binding protein 1): Trp53bp1<tm1Jc>/Trp53bp1<tm1Jc> PMID:12640136
- Trp53bp2 (transformation related protein 53 binding protein 2): Trp53bp2<tm1Cdlo>/Trp53bp2<+> PMID:19251665
- Tspyl2 (TSPY-like 2): Tspyl2<tm1Sich>/Y PMID:21738728; Tspyl2<tm1Sich>/Tspyl2<tm1Sich> PMID:21738728
- Uimc1 (ubiquitin interaction motif containing 1): Uimc1<tm1.2Amj>/Uimc1<tm1.2Amj> PMID:22896338
- Vcp (valosin containing protein): Vcp<tm1.1Hiok>/Vcp<+> PMID:34130995
- Vsx2 (visual system homeobox 2): Vsx2<or>/Vsx2<or> PMID:1181211
- Wee1 (WEE 1 homolog 1 (S. pombe)): Wee1<tm1.1Cxd>/Wee1<tm1.1Cxd> PMID:16810330

Further genes annotated to more specific terms (4):
- Mad2l1 (MAD2 mitotic arrest deficient-like 1)
- Wdr62 (WD repeat domain 62)
- Mad1l1 (MAD1 mitotic arrest deficient 1-like 1)
- Lmna (lamin A)

Phenotype: abnormal cell cycle checkpoint function
anomaly in the amount of time spent at the points in the cell cycle (end of G1 phase, end of G2 phase, and during metaphase) which prevent the cell from progressing to the next phase when conditions are unfavorable
Identifier: MP:0004045
Parent terms: is a abnormal cell cycle
Child terms with annotated genes: abnormal mitotic spindle assembly checkpoint (7)
